Organism: Arabidopsis thaliana
Source: Plant Cistrome DAP-seq (O'Malley et al. 2016) (part 1 of 2)
Assay: DAP-seq on native, methylated leaf genomic DNA
Peaks: 9034
Target rule: peak summit from 1,000 bp upstream to 200 bp downstream of the gene start

Genes with a peak near their start (3385):
2-Cys Prx B, 2A6, 3BETAHSD/D1, 5PTase12, A/N-InvD, AAC2, AAE14, AAE18, AAO3, AAT1, ABCA1, ABCA9, ABCB11, ABCB12, ABCB17, ABCB24, ABCB27, ABCC11, ABCE3, ABCF1, ABCG28, ABCG42, ABCI12, ABIL1, ABR1,
ACA1, ACA2, ACD6, ACLA-1, ACLA-3, ACO2, ACS2, ACS5, ACT11, ACX2, ADR1, ADR1-L1, AFR, AGB1, AGD2, AGL15, AGL44, AGL57, AGL64, AGL66, AGL81, AGL91, AGL97, AGO4, AGP11,
AGP16, AGP6, AHP5, AKR4C10, AL3, ALAAT2, ALD1, ALDH22A1, ALF5, ALG10, ALIS1, ALPHA DOX2, alpha-ADR, ALPHA-SNAP2, ALY2, AMSH2, AMT1;1, AMT1;3, AMY1, AMY2, ANK, ANK1, ANN5, ANX1, APEM9,
APK1A, APL1, APM1, APO3, APPR6, APS3, APT1, APTX, ARC3, ARF1, ARF2, ARFA1E, ARFD1A, ARO4, ARPC1A, ARR6, ARSK1, ASB1, AT1G01100, AT1G01115, AT1G01350, AT1G01440, AT1G01448, AT1G01471, AT1G01540,
AT1G01660, AT1G01930, AT1G01940, AT1G02020, AT1G02030, AT1G02360, AT1G02405, AT1G02410, AT1G02610, AT1G02620, AT1G03030, AT1G03050, AT1G03210, AT1G03290, AT1G03370, AT1G03400, AT1G03590, AT1G03660, AT1G03730, AT1G03740, AT1G04030, AT1G04150, AT1G04171, AT1G04200, AT1G04280,
AT1G04295, AT1G04390, AT1G04420, AT1G04490, AT1G04500, AT1G04501, AT1G04555, AT1G04645, AT1G05020, AT1G05085, AT1G05140, AT1G05170, AT1G05450, AT1G05575, AT1G05660, AT1G05700, AT1G05894, AT1G05930, AT1G06002, AT1G06135, AT1G06240, AT1G06330, AT1G06640, AT1G06650, AT1G06700,
AT1G06790, AT1G06923, AT1G07020, AT1G07030, AT1G07135, AT1G07160, AT1G07170, AT1G07175, AT1G07200, AT1G07310, AT1G07473, AT1G07476, AT1G07485, AT1G07580, AT1G07901, AT1G08210, AT1G08350, AT1G08360, AT1G09195, AT1G09370, AT1G09410, AT1G09520, AT1G09575, AT1G09645, AT1G09870,
AT1G10040, AT1G10050, AT1G10180, AT1G10340, AT1G10400, AT1G10417, AT1G10490, AT1G10590, AT1G10745, AT1G10850, AT1G10900, AT1G10990, AT1G11185, AT1G11230, AT1G11320, AT1G11330, AT1G11370, AT1G11470, AT1G11572, AT1G11740, AT1G11785, AT1G11925, AT1G12010, AT1G12030, AT1G12150,
AT1G12160, AT1G12380, AT1G12451, AT1G12760, AT1G13000, AT1G13010, AT1G13050, AT1G13310, AT1G13380, AT1G13470, AT1G13480, AT1G13485, AT1G13510, AT1G13520, AT1G13550, AT1G13605, AT1G13680, AT1G13750, AT1G14170, AT1G14180, AT1G14225, AT1G14230, AT1G14260, AT1G14688, AT1G14990,
AT1G15030, AT1G15060, AT1G15400, AT1G15410, AT1G15450, AT1G15530, AT1G15540, AT1G15610, AT1G15620, AT1G15670, AT1G15825, AT1G15830, AT1G15885, AT1G15890, AT1G16100, AT1G16260, AT1G16270, AT1G16670, AT1G17010, AT1G17145, AT1G17160, AT1G17230, AT1G17330, AT1G17450, AT1G17600,
AT1G17610, AT1G17640, AT1G17830, AT1G17850, AT1G17860, AT1G18335, AT1G18382, AT1G18390, AT1G18485, AT1G18850, AT1G18940, AT1G19020, AT1G19240, AT1G19330, AT1G19380, AT1G19860, AT1G19880, AT1G20380, AT1G20410, AT1G20515, AT1G20890, AT1G21000, AT1G21280, AT1G21370, AT1G21380,
AT1G21395, AT1G21520, AT1G21670, AT1G21730, AT1G22040, AT1G22540, AT1G22550, AT1G22651, AT1G22810, AT1G23201, AT1G23330, AT1G23390, AT1G23510, AT1G23710, AT1G23720, AT1G23830, AT1G23840, AT1G23850, AT1G24148, AT1G24159, AT1G24330, AT1G24440, AT1G24485, AT1G25375, AT1G25390,
AT1G25460, AT1G26100, AT1G26130, AT1G26200, AT1G26270, AT1G26380, AT1G26450, AT1G26470, AT1G26530, AT1G26690, AT1G26771, AT1G26773, AT1G26930, AT1G27180, AT1G27210, AT1G27330, AT1G27695, AT1G27890, AT1G28250, AT1G28375, AT1G28690, AT1G28840, AT1G28910, AT1G28920, AT1G28970,
AT1G28980, AT1G28990, AT1G29025, AT1G29179, AT1G29180, AT1G29350, AT1G29670, AT1G29720, AT1G29730, AT1G29740, AT1G30020, AT1G30050, AT1G30060, AT1G30580, AT1G30660, AT1G30720, AT1G30730, AT1G30755, AT1G30757, AT1G30780, AT1G30860, AT1G30925, AT1G31220, AT1G31390, AT1G31690,
AT1G32720, AT1G33102, AT1G33320, AT1G33340, AT1G33420, AT1G33430, AT1G33475, AT1G33600, AT1G33610, AT1G33612, AT1G33840, AT1G33880, AT1G33930, AT1G34150, AT1G34270, AT1G34280, AT1G34320, AT1G34420, AT1G34470, AT1G34570, AT1G34750, AT1G35340, AT1G35430, AT1G35435, AT1G35537,
AT1G35545, AT1G35710, AT1G36060, AT1G36640, AT1G36970, AT1G43680, AT1G44020, AT1G44740, AT1G45229, AT1G45238, AT1G45240, AT1G45242, AT1G45244, AT1G47400, AT1G47497, AT1G47530, AT1G48070, AT1G48080, AT1G48200, AT1G48220, AT1G48280, AT1G48330, AT1G48640, AT1G48970, AT1G49000,
AT1G49015, AT1G49020, AT1G49030, AT1G49032, AT1G49290, AT1G49390, AT1G49750, AT1G49800, AT1G49870, AT1G50180, AT1G50440, AT1G50580, AT1G50659, AT1G50740, AT1G50820, AT1G50910, AT1G50920, AT1G50954, AT1G50980, AT1G51330, AT1G51350, AT1G51370, AT1G51620, AT1G51645, AT1G51790,
AT1G51805, AT1G51840, AT1G51850, AT1G51860, AT1G51890, AT1G51900, AT1G52200, AT1G52325, AT1G52350, AT1G52360, AT1G52780, AT1G52860, AT1G52870, AT1G53110, AT1G53120, AT1G53163, AT1G53350, AT1G53366, AT1G53370, AT1G53633, AT1G53635, AT1G53660, AT1G53710, AT1G53770, AT1G53815,
AT1G53820, AT1G54355, AT1G54440, AT1G54445, AT1G54450, AT1G54700, AT1G54880, AT1G54890, AT1G55045, AT1G55430, AT1G55440, AT1G55450, AT1G55460, AT1G55690, AT1G55700, AT1G55830, AT1G55928, AT1G55980, AT1G56060, AT1G56120, AT1G56180, AT1G56270, AT1G56460, AT1G56540, AT1G58060,
AT1G58070, AT1G58225, AT1G58390, AT1G59570, AT1G59835, AT1G59865, AT1G59910, AT1G60320, AT1G60380, AT1G60400, AT1G60420, AT1G60560, AT1G60570, AT1G60783, AT1G60830, AT1G60970, AT1G61150, AT1G61370, AT1G61400, AT1G61420, AT1G61460, AT1G61470, AT1G61910, AT1G62050, AT1G62110,
AT1G62270, AT1G62301, AT1G63230, AT1G63522, AT1G63530, AT1G63560, AT1G63740, AT1G63820, AT1G63830, AT1G63860, AT1G64050, AT1G64385, AT1G64680, AT1G64830, AT1G64840, AT1G64910, AT1G65481, AT1G65483, AT1G65486, AT1G65500, AT1G65510, AT1G65690, AT1G65810, AT1G65845, AT1G65850,
AT1G65870, AT1G66190, AT1G66780, AT1G66830, AT1G66910, AT1G66920, AT1G67060, AT1G67120, AT1G67270, AT1G67310, AT1G67340, AT1G67540, AT1G67590, AT1G67620, AT1G67635, AT1G67670, AT1G67910, AT1G67920, AT1G67930, AT1G68110, AT1G68140, AT1G68180, AT1G68330, AT1G68400, AT1G68470,
AT1G68650, AT1G68680, AT1G68730, AT1G68872, AT1G69000, AT1G69030, AT1G69050, AT1G69150, AT1G69160, AT1G69250, AT1G69325, AT1G69350, AT1G69470, AT1G69550, AT1G69660, AT1G69790, AT1G69980, AT1G70100, AT1G70185, AT1G70209, AT1G70420, AT1G70740, AT1G70810, AT1G71080, AT1G71170,
AT1G71210, AT1G71691, AT1G71910, AT1G72020, AT1G72060, AT1G72110, AT1G72120, AT1G72125, AT1G72141, AT1G72190, AT1G72290, AT1G72860, AT1G72870, AT1G72880, AT1G72910, AT1G73200, AT1G73655, AT1G73740, AT1G73760, AT1G73875, AT1G73885, AT1G73970, AT1G73980, AT1G74070, AT1G74140,
AT1G74270, AT1G74280, AT1G74290, AT1G74300, AT1G74360, AT1G74440, AT1G74448, AT1G74610, AT1G74620, AT1G74680, AT1G74750, AT1G74770, AT1G74780, AT1G74790, AT1G74840, AT1G75163, AT1G75200, AT1G75210, AT1G75510, AT1G75710, AT1G76070, AT1G76120, AT1G76600, AT1G76610, AT1G76780,
AT1G76970, AT1G77200, AT1G77260, AT1G77270, AT1G77290, AT1G77370, AT1G77525, AT1G77650, AT1G77655, AT1G77765, AT1G77770, AT1G78190, AT1G78480, AT1G78560, AT1G78830, AT1G78850, AT1G78860, AT1G79070, AT1G79075, AT1G79130, AT1G79190, AT1G79570, AT1G80230, AT1G80290, AT1G80450,
AT1G80510, AT1G80831, AT2G01023, AT2G01300, AT2G01560, AT2G01680, AT2G01740, AT2G01818, AT2G02060, AT2G02103, AT2G02520, AT2G02730, AT2G02960, AT2G03020, AT2G03250, AT2G03690, AT2G03821, AT2G04046, AT2G04070, AT2G04090, AT2G04495, AT2G04500, AT2G04650, AT2G04680, AT2G04740,
AT2G04845, AT2G04860, AT2G05140, AT2G05320, AT2G05752, AT2G05755, AT2G06025, AT2G07180, AT2G07190, AT2G10014, AT2G10450, AT2G11910, AT2G14160, AT2G14255, AT2G14635, AT2G14878, AT2G15170, AT2G15220, AT2G15300, AT2G15640, AT2G15670, AT2G15740, AT2G15780, AT2G15830, AT2G16270,
AT2G16530, AT2G16870, AT2G17036, AT2G17043, AT2G17740, AT2G17760, AT2G18162, AT2G18200, AT2G18270, AT2G18540, AT2G19210, AT2G19240, AT2G19460, AT2G20080, AT2G20110, AT2G20562, AT2G20760, AT2G20830, AT2G20835, AT2G21010, AT2G21230, AT2G21430, AT2G21480, AT2G21520, AT2G21840,
AT2G21850, AT2G22030, AT2G22230, AT2G22280, AT2G22320, AT2G22650, AT2G22790, AT2G22795, AT2G23171, AT2G23200, AT2G23321, AT2G23450, AT2G23520, AT2G23820, AT2G24130, AT2G24140, AT2G24300, AT2G24470, AT2G24600, AT2G24735, AT2G25250, AT2G25355, AT2G25410, AT2G25520, AT2G25910,
AT2G26050, AT2G26190, AT2G26240, AT2G26380, AT2G26450, AT2G26470, AT2G27320, AT2G27420, AT2G27590, AT2G27660, AT2G27720, AT2G28270, AT2G28390, AT2G28507, AT2G28570, AT2G28590, AT2G28620, AT2G28755, AT2G28770, AT2G28940, AT2G28960, AT2G28990, AT2G29020, AT2G29065, AT2G29220,
AT2G29340, AT2G29590, AT2G29600, AT2G29790, AT2G29995, AT2G30000, AT2G30100, AT2G30180, AT2G30220, AT2G31018, AT2G31130, AT2G31215, AT2G31345, AT2G31800, AT2G31810, AT2G31862, AT2G31990, AT2G32030, AT2G32090, AT2G32220, AT2G32295, AT2G32415, AT2G32450, AT2G32520, AT2G32580,
AT2G32600, AT2G32905, AT2G32910, AT2G33140, AT2G33170, AT2G33350, AT2G33585, AT2G33780, AT2G33847, AT2G33890, AT2G33900, AT2G33910, AT2G33970, AT2G34315, AT2G34330, AT2G34930, AT2G35030, AT2G35208, AT2G35640, AT2G35658, AT2G35790, AT2G35810, AT2G35910, AT2G36255, AT2G36260,
AT2G36410, AT2G36440, AT2G36480, AT2G36670, AT2G36885, AT2G37220, AT2G37440, AT2G37540, AT2G37680, AT2G37730, AT2G37780, AT2G37800, AT2G37820, AT2G37880, AT2G37975, AT2G38250, AT2G38255, AT2G38304, AT2G38550, AT2G38680, AT2G38870, AT2G39040, AT2G39210, AT2G39260, AT2G39270,
AT2G39415, AT2G39420, AT2G39518, AT2G39530, AT2G39540, AT2G39580, AT2G39640, AT2G39710, AT2G39960, AT2G39980, AT2G40010, AT2G40020, AT2G40113, AT2G40205, AT2G40260, AT2G40520, AT2G40600, AT2G40765, AT2G41020, AT2G41160, AT2G41178, AT2G41450, AT2G41550, AT2G41640, AT2G41705,
AT2G41750, AT2G41950, AT2G42020, AT2G42060, AT2G42110, AT2G42170, AT2G42360, AT2G42390, AT2G42690, AT2G42700, AT2G42770, AT2G42780, AT2G42980, AT2G43090, AT2G43140, AT2G43371, AT2G43390, AT2G43550, AT2G43590, AT2G43620, AT2G43630, AT2G43690, AT2G43760, AT2G43780, AT2G43850,
AT2G43890, AT2G44020, AT2G44030, AT2G44090, AT2G44220, AT2G44290, AT2G44380, AT2G44390, AT2G44400, AT2G44770, AT2G44860, AT2G45406, AT2G45500, AT2G45620, AT2G45670, AT2G45685, AT2G45730, AT2G45850, AT2G46150, AT2G46380, AT2G46494, AT2G46535, AT2G46915, AT2G47115, AT2G47200,
AT2G47210, AT2G47380, AT2G47550, AT2G47680, AT2G47690, AT2G47820, AT2G47950, AT2G48130, AT3G01160, AT3G01170, AT3G01230, AT3G01270, AT3G01400, AT3G01513, AT3G01820, AT3G01830, AT3G01850, AT3G01860, AT3G01920, AT3G01961, AT3G02250, AT3G02430, AT3G02590, AT3G02700, AT3G02710,
AT3G02790, AT3G02900, AT3G03000, AT3G03272, AT3G03280, AT3G03440, AT3G03680, AT3G03826, AT3G03845, AT3G03990, AT3G04180, AT3G04210, AT3G04220, AT3G04250, AT3G04300, AT3G04330, AT3G04350, AT3G04480, AT3G04485, AT3G04590, AT3G04700, AT3G04721, AT3G04854, AT3G04970, AT3G05150,
AT3G05230, AT3G05350, AT3G05390, AT3G05400, AT3G05500, AT3G05550, AT3G05685, AT3G05700, AT3G06125, AT3G06142, AT3G06210, AT3G06220, AT3G06520, AT3G06630, AT3G06880, AT3G06890, AT3G06920, AT3G07030, AT3G07055, AT3G07190, AT3G07195, AT3G07300, AT3G07910, AT3G07930, AT3G08600,
AT3G08870, AT3G08880, AT3G09030, AT3G09040, AT3G09050, AT3G09410, AT3G09430, AT3G09480, AT3G09490, AT3G09510, AT3G09580, AT3G09585, AT3G09590, AT3G09960, AT3G10020, AT3G10195, AT3G10200, AT3G10250, AT3G10430, AT3G10720, AT3G11230, AT3G11402, AT3G11420, AT3G11640, AT3G11720,
AT3G11825, AT3G12030, AT3G12040, AT3G12100, AT3G12150, AT3G12502, AT3G12650, AT3G12900, AT3G12910, AT3G12950, AT3G13030, AT3G13140, AT3G13226, AT3G13335, AT3G13437, AT3G13440, AT3G13500, AT3G13525, AT3G13560, AT3G13594, AT3G13800, AT3G13880, AT3G13950, AT3G14140, AT3G14430,
AT3G14431, AT3G14470, AT3G14740, AT3G15120, AT3G15250, AT3G15251, AT3G15357, AT3G15480, AT3G15518, AT3G15604, AT3G15710, AT3G15930, AT3G16175, AT3G16300, AT3G16552, AT3G16565, AT3G16700, AT3G16712, AT3G17140, AT3G17150, AT3G17152, AT3G17225, AT3G17410, AT3G17530, AT3G17770,
AT3G17780, AT3G17850, AT3G17920, AT3G18360, AT3G18362, AT3G18450, AT3G18460, AT3G18580, AT3G18620, AT3G18790, AT3G18930, AT3G19010, AT3G19320, AT3G19360, AT3G19430, AT3G19660, AT3G19663, AT3G19690, AT3G19780, AT3G19790, AT3G19800, AT3G19990, AT3G20160, AT3G20260, AT3G20270,
AT3G20360, AT3G20380, AT3G20430, AT3G20510, AT3G20640, AT3G21080, AT3G21130, AT3G21215, AT3G21340, AT3G21351, AT3G21470, AT3G21650, AT3G21781, AT3G21940, AT3G22030, AT3G22060, AT3G22180, AT3G22250, AT3G22430, AT3G22600, AT3G22620, AT3G22845, AT3G23160, AT3G23175, AT3G23190,
AT3G23690, AT3G24065, AT3G24518, AT3G24570, AT3G24580, AT3G24600, AT3G24610, AT3G25030, AT3G25490, AT3G25600, AT3G25840, AT3G25960, AT3G25990, AT3G26010, AT3G26115, AT3G26240, AT3G26440, AT3G26445, AT3G26670, AT3G26860, AT3G26910, AT3G26934, AT3G26950, AT3G27110, AT3G27150,
AT3G27220, AT3G27230, AT3G27400, AT3G27416, AT3G27420, AT3G27425, AT3G27473, AT3G27845, AT3G27930, AT3G28480, AT3G28580, AT3G28630, AT3G28670, AT3G28700, AT3G28940, AT3G29000, AT3G29010, AT3G29033, AT3G29075, AT3G29680, AT3G29785, AT3G31051, AT3G33187, AT3G36659, AT3G42180,
AT3G42550, AT3G42970, AT3G43240, AT3G43890, AT3G44180, AT3G44280, AT3G44326, AT3G44400, AT3G44700, AT3G44800, AT3G44970, AT3G45180, AT3G45330, AT3G45390, AT3G45410, AT3G45420, AT3G45440, AT3G45638, AT3G45660, AT3G45851, AT3G45910, AT3G46070, AT3G46110, AT3G46190, AT3G46280,
AT3G46340, AT3G46600, AT3G46690, AT3G46850, AT3G46990, AT3G47050, AT3G47090, AT3G47100, AT3G47110, AT3G47150, AT3G47830, AT3G48080, AT3G48180, AT3G48200, AT3G48208, AT3G48237, AT3G48240, AT3G48440, AT3G48570, AT3G48640, AT3G48710, AT3G48860, AT3G49200, AT3G49370, AT3G49400,
AT3G49410, AT3G50130, AT3G50140, AT3G50160, AT3G50200, AT3G50270, AT3G50651, AT3G50695, AT3G50751, AT3G50790, AT3G50800, AT3G50845, AT3G50860, AT3G51330, AT3G51340, AT3G51350, AT3G51360, AT3G51440, AT3G51450, AT3G52060, AT3G52070, AT3G52105, AT3G52285, AT3G52520, AT3G52610,
AT3G53170, AT3G53235, AT3G53270, AT3G53600, AT3G53775, AT3G53810, AT3G54290, AT3G54520, AT3G54530, AT3G54625, AT3G54740, AT3G54750, AT3G54780, AT3G54910, AT3G54925, AT3G55050, AT3G55160, AT3G55410, AT3G55470, AT3G55700, AT3G55780, AT3G55790, AT3G55960, AT3G56060, AT3G56200,
AT3G56430, AT3G57280, AT3G57340, AT3G57440, AT3G57460, AT3G57470, AT3G57480, AT3G57540, AT3G57630, AT3G57640, AT3G57700, AT3G57730, AT3G57740, AT3G57750, AT3G57958, AT3G57960, AT3G58020, AT3G58310, AT3G58370, AT3G58520, AT3G58600, AT3G58610, AT3G58720, AT3G58730, AT3G58770,
AT3G58820, AT3G58877, AT3G58940, AT3G59020, AT3G59052, AT3G59310, AT3G59470, AT3G59570, AT3G59695, AT3G59730, AT3G60090, AT3G60210, AT3G60260, AT3G60290, AT3G60370, AT3G60440, AT3G60450, AT3G60470, AT3G60540, AT3G60580, AT3G60850, AT3G60860, AT3G61010, AT3G61113, AT3G61280,
AT3G61300, AT3G61545, AT3G61550, AT3G61560, AT3G61800, AT3G61870, AT3G61962, AT3G62080, AT3G62110, AT3G62200, AT3G62220, AT3G62280, AT3G62360, AT3G62370, AT3G62510, AT3G62580, AT3G62735, AT3G62780, AT3G62840, AT3G62850, AT3G62988, AT3G63070, AT3G63270, AT3G63360, AT3G63380,
AT3G63400, AT3G63450, AT4G00005, AT4G00200, AT4G00238, AT4G00342, AT4G00350, AT4G00500, AT4G00520, AT4G00810, AT4G00905, AT4G00955, AT4G01090, AT4G01245, AT4G01270, AT4G01700, AT4G01735, AT4G01740, AT4G01860, AT4G01890, AT4G01925, AT4G01960, AT4G02055, AT4G02200, AT4G02250,
AT4G02325, AT4G02410, AT4G02420, AT4G02465, AT4G02660, AT4G03020, AT4G03165, AT4G03170, AT4G03360, AT4G03460, AT4G03480, AT4G03565, AT4G03965, AT4G04480, AT4G04745, AT4G04925, AT4G05030, AT4G05040, AT4G05310, AT4G07820, AT4G08097, AT4G08330, AT4G08450, AT4G08555, AT4G08691,
AT4G08850, AT4G09110, AT4G09120, AT4G09130, AT4G09190, AT4G09500, AT4G09770, AT4G09775, AT4G09780, AT4G09784, AT4G09850, AT4G10220, AT4G10465, AT4G10720, AT4G10730, AT4G11000, AT4G11216, AT4G11270, AT4G11355, AT4G11390, AT4G11521, AT4G11550, AT4G11630, AT4G11790, AT4G11900,
AT4G11940, AT4G11950, AT4G12010, AT4G12360, AT4G12840, AT4G12850, AT4G12870, AT4G13180, AT4G13500, AT4G13550, AT4G13820, AT4G13960, AT4G14280, AT4G14320, AT4G14370, AT4G14385, AT4G14390, AT4G14450, AT4G14490, AT4G14500, AT4G14615, AT4G14746, AT4G14815, AT4G14819, AT4G14905,
AT4G15053, AT4G15070, AT4G15150, AT4G15270, AT4G15563, AT4G15670, AT4G16080, AT4G16090, AT4G16141, AT4G16162, AT4G16195, AT4G16260, AT4G16355, AT4G16400, AT4G16500, AT4G16510, AT4G16630, AT4G16710, AT4G16748, AT4G16840, AT4G16960, AT4G17100, AT4G17260, AT4G17280, AT4G17440,
AT4G17660, AT4G17700, AT4G17998, AT4G18000, AT4G18205, AT4G18250, AT4G18460, AT4G18465, AT4G18900, AT4G19220, AT4G19370, AT4G19460, AT4G19520, AT4G19865, AT4G19900, AT4G19925, AT4G19970, AT4G19985, AT4G20000, AT4G20080, AT4G20100, AT4G20390, AT4G20460, AT4G20470, AT4G20770

Regulon: WRKY55 binding targets
Family: WRKY
Product: WRKY DNA-binding protein 55
GEO sample: GSM1925725
